Hemophilia
Homo sapiens, Enrichr library Rare Diseases GeneRIF ARCHS4 Predictions

Set type: genes associated with a disease
Resource: https://www.ncbi.nlm.nih.gov/gene/about-generif

Genes (200):
A1CF, ABCB4, ABCG8, ACAA1, ACOX2, ACSL1, ACSM5, ADH1A, ADH6, AFM, AGT, AGXT, AKR1C4, ALB, ALDH4A1, AMBP, ANG, ANGPTL3, AOX1, APCS, APOA5, APOC1, APOC2, APOC3, APOC4-APOC2,
APOH, ARAP1, ARG1, ASGR1, ASGR2, BAAT, BCL3, BHMT2, C1RL, C2, C3, C3P1, C4A, C4BPA, C5, C6, C8A, C8B, C9, CCR1, CD14, CD4, CD68, CFB, CFHR2,
CFHR4, CFHR5, CPB2, CREG1, CTDSP1, CTSA, CTSZ, CYP27A1, CYP2C8, CYP2C9, CYP2D6, CYP2E1, CYP4A11, CYP4F3, CYP8B1, DPYS, EHD1, EMILIN2, F11, F13B, F2, F5, F7, F9, FCER1G,
FCGRT, FGA, FGB, FGG, FGL1, FMO5, FTCD, FURIN, G6PC1, GAA, GBP7, GJB1, GLYCTK, GRN, GYS2, H6PD, HAO1, HAO2, HCK, HGD, HGFAC, HP, HPD, HPN, HPR,
HPX, HRG, HSD17B6, IL10RA, IL13RA1, INHBC, ITIH1, ITIH2, ITIH3, ITIH4, KHNYN, KNG1, LAMP1, LILRB2, LRG1, MAN2B1, MAT1A, MBL2, MGAT1, MOB3C, MST1, MTND4P20, MYO9B, NINJ1, NPL,
NR1I2, NUCB1, OGFR, ORM1, ORM2, OSCAR, OTC, PAH, PCK2, PIK3R5, PILRA, PLEKHO2, PLG, PLGLB2, PON1, POR, PRKCD, PROC, PRODH2, PSAP, RP4-608O15.3, RP5-966M1.6, RXRA, SAA4, SBNO2,
SDS, SEC16B, SELENOP, SERPINA1, SERPINA11, SERPINA4, SERPINA7, SERPINC1, SERPIND1, SERPINF2, SIGLEC1, SIGLEC9, SIRPA, SLC15A3, SLC22A1, SLC22A7, SLC25A47, SLC2A2, SLC38A3, SLCO1B1, SLCO2B1, SNTB1, SQOR, STAT6, STK40,
STX11, STXBP2, TCIRG1, TDO2, TF, TGOLN2, TLN1, TMBIM1, TMEM127, TMEM140, TNFRSF14, TNFRSF1B, TNIP1, TOM1, TPP1, TRIM25, TYMP, UGT1A4, UGT2B10, UGT2B4, UGT2B7, UNC93B1, UROC1, VNN1, VTN
